HS6ST1 (Homo sapiens): relations recorded in curated interaction databases

HS6ST1 interacts with APOM (BioGRID) [PMID 33961781]; B3GNT3 (IntAct/BioGRID) [PMID 26186194, 28514442, 33961781]; CCL3 (BioGRID) [PMID 33961781]; CHRNA9 (IntAct/BioGRID) [PMID 26186194, 28514442, 33961781]; CPQ (BioGRID) [PMID 33961781]; CRLF2 (BioGRID) [PMID 33961781]; CRP (IntAct/BioGRID) [PMID 28514442, 33961781]; DEFA1 (IntAct/BioGRID) [PMID 28514442, 33961781]; DEFA1B (IntAct/BioGRID) [PMID 28514442, 33961781]; DEFA5 (IntAct/BioGRID) [PMID 28514442, 33961781]; EDN3 (BioGRID) [PMID 33961781]; FBXO2 (BioGRID) [PMID 33961781]; HFE (BioGRID) [PMID 33961781]; HPN (BioGRID) [PMID 33961781]; HS6ST3 (BioGRID) [PMID 33961781]; INS (BioGRID) [PMID 32457219]; INSL5 (IntAct/BioGRID) [PMID 28514442, 33961781]; ITM2B (BioGRID) [PMID 26186194, 33961781]; KRT31 (IntAct/BioGRID) [PMID 32296183]; KRTAP10-8 (IntAct/BioGRID) [PMID 32296183]; MFNG (BioGRID) [PMID 33961781]; NDUFA4 (BioGRID) [PMID 33961781]; NHLRC3 (BioGRID) [PMID 33961781]; NRG1 (IntAct/BioGRID) [PMID 26186194, 28514442, 33961781]; NRROS (BioGRID) [PMID 33961781].
HS6ST1 interacts with NRSN1 (BioGRID) [PMID 33961781]; OPRM1 (IntAct/BioGRID) [PMID 28298427]; PCSK1 (BioGRID) [PMID 33961781]; PDGFRA (BioGRID) [PMID 33961781]; TAFA4 (IntAct/BioGRID) [PMID 28514442, 33961781]; TMEM106A (BioGRID) [PMID 33961781]; TMEM59 (BioGRID) [PMID 33961781]; TRIM25 (BioGRID) [PMID 29117863]; VIRMA (BioGRID) [PMID 29507755].